PD227792
Homo sapiens, Probes & Drugs

Targets (11):
- ALDH1A1 (aldehyde dehydrogenase 1 family member A1): biochemical pActivity 4.4
- AMPC: biochemical pActivity 4.1
- GAA (alpha glucosidase): biochemical pActivity 4.4
- HTT (huntingtin): biochemical pActivity 4.65
- KMT2A (lysine methyltransferase 2A): biochemical pActivity 5.4
- L3MBTL1 (L3MBTL histone methyl-lysine binding protein 1): biochemical pActivity 4.6
- LMNA (lamin A/C): biochemical pActivity 7.9
- MAPT (microtubule associated protein tau): biochemical pActivity 4.9
- MEN1 (menin 1): biochemical pActivity 5.4
- NPSR1 (neuropeptide S receptor 1): biochemical pActivity 5.0
- RORC (RAR related orphan receptor C): biochemical pActivity 4.9
